Compounds and their targets, DGIdb
Organism: Homo sapiens
Each line gives the genes, then the name.

IL4R (TdgClinicalTrial) -> AIR645
IL4R (TdgClinicalTrial); IL13RA1 (TdgClinicalTrial); IL13RA2 (TdgClinicalTrial) -> AER001,AEROVANT
IL4R (antibody, inhibitor; ChEMBL, GuideToPharmacology, TTD) -> DUPILUMAB
IL5 (NCI); CSF3 (TTD) -> INTERLEUKIN-3
IL5 (inhibitor; ChEMBL) -> DEPEMOKIMAB
IL5 (inhibitor; ChEMBL, TTD, TdgClinicalTrial) -> RESLIZUMAB
IL5RA (antibody, inhibitor; ChEMBL, GuideToPharmacology, TTD, TdgClinicalTrial); IL5 (TTD) -> BENRALIZUMAB
IL6 (NCI) -> IMIPENEM-CILASTATIN SODIUM
IL6 (NCI) -> BIAFINE CREAM
IL6 (TTD) -> C326
IL6 (TTD) -> YSIL6
IL6 (TTD) -> Gerilimzumab
IL6 (TTD) -> OP-R003
IL6 (antibody, inhibitor; ChEMBL, TALC, TTD, TdgClinicalTrial) -> CLAZAKIZUMAB
IL6 (inhibitor; ChEMBL) -> MRA 003 US
IL6 (inhibitor; ChEMBL) -> MEDI-5117
IL6 (inhibitor; ChEMBL) -> ELSILIMOMAB
IL6 (inhibitor; ChEMBL, TTD) -> SILTUXIMAB
IL6 (inhibitor; ChEMBL, TTD); IL6R (TTD, TdgClinicalTrial) -> SIRUKUMAB
IL6 (inhibitor; ChEMBL, TTD, TdgClinicalTrial) -> OLOKIZUMAB
IL6R (TdgClinicalTrial) -> ALC-0061
IL6R (antibody, inhibitor; ChEMBL, GuideToPharmacology, TTD) -> SARILUMAB
IL6R (inhibitor; ChEMBL) -> LEVILIMAB
IL6R (inhibitor; ChEMBL, TTD) -> VOBARILIZUMAB
IL6ST (inhibitor; ChEMBL); IL6R (inhibitor; ChEMBL, PharmGKB, TTD); AQP4 (PharmGKB) -> SATRALIZUMAB
IL7 (NCI) -> HIV VACCINE
IL7 (TTD) -> GSK2618960
IL7R (DoCM) -> RUXOLITINIB (IN SH2B3 DELETED)
IL7R (TTD) -> PF-06342674
IL7R (TTD) -> CYT 99007
IL7R (TdgClinicalTrial); IL2RG (TdgClinicalTrial) -> GLYCOSYLATED RECOMBINANT HUMAN INTERLEUKIN-7
IL7R (antibody; GuideToPharmacology) -> OSE-127
IL9 (inhibitor; ChEMBL, TTD, TdgClinicalTrial) -> ENOKIZUMAB
ILK (TTD) -> US8754233, (4-Benzothiazol-2-yl-1H-pyrazol-3-yl)-[2-(1H-imidazol-4-yl)-ethyl]-amine
ILK (TTD) -> US8754233, 2-(3-Amino-1H-pyrazol-4-yl)-5-fluoro-benzothiazole-6-sulfonic acid amide
ILK (TTD) -> US8754233, 4-(5-Fluoro-6-methoxy-benzothiazol-2-yl)-5-(2-fluoro-phenyl)-2H-pyrazol-3-ylamine
ILK (inhibitor; GuideToPharmacology) -> COMPOUND 22 [PMID: 21823616]
IMPA1 (inhibitor; ChEMBL); GSK3B (inhibitor; ChEMBL); GSK3A (inhibitor; ChEMBL) -> LITHIUM CITRATE
IMPDH1 (TTD) -> Carbamide derivative 7
IMPDH1 (TTD) -> Mycophenolic acid/nucleotide derivative 11
